synaptic receptor adaptor activity
Xenopus tropicalis, Gene Ontology annotations

The binding activity of a molecule that provides a physical support bridging a synaptic signaling receptor and a downstream signaling molecule.

Identifier: GO:0030160
Parent terms: is a signaling receptor complex adaptor activity
Aspect: molecular function
Evidence codes: IBA biological aspect of ancestor

Genes annotated directly (3):
- shank1 (SH3 and multiple ankyrin repeat domains 1): enables, IBA
- shank2 (SH3 and multiple ankyrin repeat domains 2): enables, IBA
- shank3 (SH3 and multiple ankyrin repeat domains 3): enables, IBA
